decreased RNA level during cellular response to copper ion starvation during meiotic cell cycle
Schizosaccharomyces pombe, PomBase single-locus phenotype annotations

A cell phenotype in which the amount of RNA measured in a cell during a cellular response to copper ion starvation is lower than normal during the meiotic cell cycle. Total RNA or a specific RNA may be affected.

Identifier: FYPO:0006170
Synonyms: decreased RNA level during cellular response to copper starvation during meiotic cell cycle; decreased transcript level during cellular response to copper ion starvation during meiotic cell cycle; reduced RNA level during cellular response to copper ion starvation during meiotic cell cycle
Parent terms: is a decreased RNA level during meiotic cell cycle; is a decreased RNA level during cellular response to copper ion starvation

Genes whose perturbation gives this phenotype (1):
- cuf1 (Cu-sensing transcription factor Cuf1): cuf1delta (deletion, Other) PMID:24569997
